Organism: Sus scrofa
Source: Gene Ontology annotations
Aspect: biological process
Evidence codes: IBA biological aspect of ancestor; IEA electronic annotation

Genes annotated directly (1):
- SLC5A8 (solute carrier family 5 member 8): involved in, IBA; IEA

GO term: propanoate transmembrane transport
The directed movement of propionate into, out of or within a cell, or between cells, by means of some agent such as a transporter or pore.
Identifier: GO:0015730
Synonyms: propionate transport
Parent terms: is a short-chain fatty acid transmembrane transport
